GO term: oligopeptide transmembrane transporter activity
Species: Saccharomyces cerevisiae S288C
Database: Gene Ontology annotations
Description: Enables the transfer of oligopeptides from one side of a membrane to the other. Oligopeptides are molecules that contain a small number (2 to 20) of amino-acid residues connected by peptide linkages.
Identifier: GO:0035673
Parent terms: is a transmembrane transporter activity
Child terms with annotated genes: ABC-type oligopeptide transporter activity (3); tripeptide transmembrane transporter activity (2); dipeptide transmembrane transporter activity (3)
Aspect: molecular function
Evidence codes: IBA biological aspect of ancestor; IDA direct assay; IEA electronic annotation; IMP mutant phenotype; ISS sequence or structural similarity

Genes annotated directly (3):
- OPT1 (oligopeptide transporter OPT1): enables, IMP PMID:10652283; IEA; IBA
- OPT2 (Opt2p): enables, IDA PMID:9643541; IEA; IBA
- YGL114W (uncharacterized protein): enables, IEA; ISS PMID:11788967

Further genes annotated to more specific terms (7):
DAL5, GEX1, MDL1, MDL2, PTR2, SEO1, STE6
